# fetal alcohol syndrome

Organism: Homo sapiens
Source: Alliance of Genome Resources disease annotations
Evidence codes: IEA electronic annotation

A fetal alcohol spectrum disorder that results in severe mental and physical defects which can develop in a child when the mother drinks alcohol during pregnancy. The presenting features include craniofacial dysmorphology (microcephaly, smooth philtrum, thin upper lip, small eye openings), pre- and postnatal growth deficiency, and central nervous system dysfunction.

Associated genes (1):
- RHOA (ras homolog family member A): marker via orthology, IEA based on Rhoa (Rno)

Identifier: DOID:0050665
Parent terms: is a fetal alcohol spectrum disorder; is a syndrome
